microRNA set: regulation of fibroblast growth factor receptor signaling pathway
Species: Homo sapiens
Database: miEAA, miRPathDB GO Biological process mature

microRNAs (3):
hsa-miR-200a-5p, hsa-miR-30a-3p, hsa-miR-487b-3p
